Organism: Mus musculus
Source: Mouse Genome Informatics, Mammalian Phenotype annotations of single-gene genotypes

Genes whose perturbation gives this phenotype (15):
- Aars1 (alanyl-tRNA synthetase 1): Aars1<em1(IMPC)Bay>/Aars1<+>
- Axin1 (axin 1): Axin1<Fu>/Axin1<+> PMID:17246824
- Cant1 (calcium activated nucleotidase 1): Cant1<tm1b(EUCOMM)Hmgu>/Cant1<tm1b(EUCOMM)Hmgu>
- Chd1l (chromodomain helicase DNA binding protein 1-like): Chd1l<em1(IMPC)Bay>/Chd1l<em1(IMPC)Bay>
- Cyb561 (cytochrome b-561): Cyb561<tm1b(EUCOMM)Wtsi>/Cyb561<tm1b(EUCOMM)Wtsi>
- Dnase1l2 (deoxyribonuclease 1-like 2): Dnase1l2<tm1(KOMP)Wtsi>/Dnase1l2<tm1(KOMP)Wtsi>
- Fgf7 (fibroblast growth factor 7): Fgf7<tm1e.1(EUCOMM)Hmgu>/Fgf7<tm1e.1(EUCOMM)Hmgu>
- Hoxc12 (homeobox C12): Hoxc12<tm1.1(KOMP)Vlcg>/Hoxc12<tm1.1(KOMP)Vlcg>
- Htr1f (5-hydroxytryptamine (serotonin) receptor 1F): Htr1f<tm1.1(KOMP)Vlcg>/Htr1f<tm1.1(KOMP)Vlcg>
- Ifi27l2a (interferon, alpha-inducible protein 27 like 2A): Ifi27l2a<tm1.1(KOMP)Vlcg>/Ifi27l2a<tm1.1(KOMP)Vlcg>
- Micu1 (mitochondrial calcium uptake 1): Micu1<tm1bNarl>/Micu1<tm1bNarl>
- Npr2 (natriuretic peptide receptor 2): Npr2<em1(IMPC)H>/Npr2<em1(IMPC)H>
- Rf (rib fusion): Rf/Rf
- Tnfsf11 (tumor necrosis factor (ligand) superfamily, member 11): Tnfsf11<gum>/Tnfsf11<gum> PMID:26234751
- Wdr11 (WD repeat domain 11): Wdr11<em1(IMPC)Mbp>/Wdr11<+>

Further genes annotated to more specific terms (143):
Adamtsl2, blnt, Bmp5, Bmper, Cbs, Cdx2, Cep57, Chuk, Crpt, Csf1, Cyld, Cyp26a1, Cyp51, Dact1, dft, Dll1, Dll3, dm, Dot1l, Dsht, e9.58a, Epha2, Fgf3, Fgf9, Fgfr1,
Fgfr3, Fras1, Fzd7, G3bp1, Gdf11, Gena26, Gusb, Gy, Hes7, Hfe, Hi, Hk, Hmga2, Hoxb13, Igf2r, Ihh, Irf6, Irs1, Jdp2, Jsr, Knk, Lepr, Lfng, Lmx1a, Lrp6,
m2H, Map3k7, mea, Meox1, Mesp2, Mthfr, Mut1048, Mut1170, Mut1264, Mut1397, Mut1454, Mut1556, Mut1602, Mut1679, Mut1681, Mut549, Mv, Myc, Mysm1, Ndfip1, Nkx3-2, Noto, Nppc, Npr3, Nsdhl,
ocd, Pappa2, Papss2, Pard3, Pax1, Phex, Pofut1, Pole3, Por, Porcn, pr, Prickle1, Prkar1a, Psen1, Pst, Pt, Ptch1, Rgsc431, rh, Ripk4, Ripply2, Ror2, Rpl24, Rpl31, Rpl38,
Rplp1, sb, scb, Scs, Scube3, Selenop, Sestd1, Sfn, skax1, Skax13, skax30, Slc13a1, smc, Ssbp3, st, T, t, T2, Tacc3, Tbx6, Tcf15, tch, Tfpi, Thra, Thrb,
Tht, tk, Tl, Tl5, Tmgc15, Tmgc16, Trip13, Tsv, Twsg1, Tz, ur, Vangl2, Vtl, Vtl2, Wnt5a, Xrcc2, Zbtb16, Zic3

Phenotype: abnormal tail length
any anomaly in the length of tail relative to average of a given reference population
Identifier: MP:0011999
Parent terms: is a abnormal tail morphology
Child terms with annotated genes: short tail (142); long tail (4)
